Organism: Homo sapiens
Source: Enrichr library HuBMAP ASCTplusB augmented 2022
Set type: marker genes of a cell type
Resource: https://hubmapconsortium.github.io/ccf-asct-reporter/

Genes (103):
ABCA12, ABCB11, ABTB2, ACKR3, ACTBP2, AGR3, APOBEC3H, APOD, ATP5MC1P6, BLNK, CACNG4, CAPN8, CAPNS2, CD274, CEACAM6, CLDN8, CYP4B1, CYP4F22, DEFB1, DHRS9, DKK1, DLX6, DSCAML1, DUOX1, DUOX2,
DUOXA1, EGFR, EMX2, EN1, EPHA2, EYA2, FBLN1, FOS, FOSB, FOXF1, FZD10, GJB4, GJB5, GOLGA7B, GPRC5A, HMX1, HOMER3, HPGD, HS3ST1, IER5L, IVL, KCNJ15, KRT13, KRT15, KRT17P1,
KRT17P2, KRT4, KRT5, LGALS9B, LIPH, LIPM, LRATD1, LTBP3, LUM, LY6D, LY6H, MB, MMEL1, MMP28, MSX2, MUC16, NCF4, PDX1, PGLYRP3, PGLYRP4, PKP1, PLA2G4F, PLEK2, POF1B, PTPRF,
RAB11B, RIPK3, RIPOR1, RP11-302M6.4, RP11-64D22.5, S100A16, S100A2, S100A9, SERPINB13, SERPINB5, SLC39A2, SLITRK6, SOX7, SPRR1A, SPRR1B, SPRR3, SRGAP3, SYTL2, TH, TMPRSS4, TP63, TRIM29, TRPM2, TRPV6, TTC22,
UGT1A4, UNC5B, ZBED2

Gene set: Basal Cell Of Bladder urothelium - Urinary Bladder
